# Mmb_329, allen brain

Organism: Homo sapiens
Source: Human Reference Atlas ASCT+B tables
Organ: allen brain
References: Siletti, Kimberly et al. 2022. "Transcriptomic diversity of cell types across the adult human brain." bioRxiv. https://doi.org/10.1101/2022.10.12.511898; https://doi.org/10.1101/2022.10.12.511898

Gene markers (4):
FBXL7, LINC02196, PRLR, SIM1

Located in: hypothalamus
